Organism: Homo sapiens
Source: miEAA, TransmiR Transcription factors precursor

microRNAs (2):
hsa-mir-12136 hsa-mir-4485

microRNA set: ID1
